alae absent
Caenorhabditis elegans, WormBase phenotype annotations

Animals lack the small linear ridges running along the lateral lines of the cuticle, lengthwise along the body (Wormatlas).

Identifier: WBPhenotype:0001228
Parent terms: is a alae variant; is a extracellular component phenotype

Genes whose perturbation gives this phenotype (42):
- ain-1 (ALG-1 INteracting protein): (allele) WBPaper00040868
- air-2 (Aurora/IPL1-related protein kinase 2): (RNAi) WBPaper00066395
- alg-1 (Protein argonaute-1): (allele) WBPaper00040868; (RNAi) WBPaper00004772
- alg-2 (Protein argonaute-1): (allele) WBPaper00040868
- ali-1: (allele) WBPaper00001011
- bub-1 (Mitotic checkpoint serine/threonine-protein kinase bub-1): (RNAi) WBPaper00066395
- C07H6.10 (ncRNA): (RNAi) WBPaper00032974
- cgh-1 (ATP-dependent RNA helicase cgh-1): (RNAi) WBPaper00032974
- cut-1 (Cuticlin-1): (RNAi) WBPaper00025242
- cut-3 (Cuticlin-3): (RNAi) WBPaper00025242
- cut-5 (Cuticlin-5): (RNAi) WBPaper00025242
- cut-6 (Cuticlin-6): (RNAi) WBPaper00006072
- cuti-1 (Protein cuti-1): (RNAi) WBPaper00033062
- dcr-1 (Death-promoting deoxyribonuclease): (RNAi) WBPaper00004772
- dre-1 (F-box domain-containing protein;F-box protein dre-1): (RNAi) WBPaper00029151
- egl-18 (Putative transcription factor egl-18): (RNAi) WBPaper00004833
- F59G1.10 (ncRNA): (allele) WBPaper00001144
- F59G1.12 (ncRNA): (allele) WBPaper00001144
- F59G1.13 (ncRNA): (allele) WBPaper00001144
- F59G1.4 (LisH domain-containing protein;VQ domain-containing protein): (allele) WBPaper00001144
- fust-1 (RNA-binding protein FUS): (allele) WBPaper00053757
- hmgr-1 (3-hydroxy-3-methylglutaryl coenzyme A reductase): (allele) WBPaper00040868
- let-7 (ncRNA): (allele) WBPaper00003929
- lin-14 (Protein lin-14): (allele) WBPaper00001144
- lin-29 (C2H2-type domain-containing protein;Zinc finger transcription factor lin-29): (allele) WBPaper00001144
- lin-4 (ncRNA): (allele) WBPaper00001144
- lin-43: (allele) WB:WBVar00603961
- nekl-3 (Serine/threonine-protein kinase nekl-3): (RNAi) WBPaper00066395
- pash-1 (DRBM domain-containing protein): (allele) WBPaper00024573
- prp-40 (Pre-mRNA-processing factor 40 homolog B;WW domain-containing protein ZK1098.1): (RNAi) WBPaper00005747
- pry-1 (Axin-like protein pry-1): (allele) WB:WBVar00089203
- puf-9 (PUM-HD domain-containing protein): (RNAi) WBPaper00029255
- rax-2: (allele) WBPaper00027335
- rbm-28 (RRM domain-containing protein): (RNAi) WBPaper00037676
- T07D3.10 (ncRNA): (allele) WBPaper00040868
- T07D3.11 (ncRNA): (allele) WBPaper00040868
- T25C12.11 (ncRNA): (allele) WBPaper00001144
- T25C12.12 (ncRNA): (allele) WBPaper00001144
- trpp-3 (Trafficking protein particle complex subunit 3 homolog): (RNAi) WBPaper00005747
- vha-1 (V-type proton ATPase 16 kDa proteolipid subunit c 1): (RNAi) WBPaper00027697
- vha-4 (V-type proton ATPase 21 kDa proteolipid subunit c''): (RNAi) WBPaper00027697
- vha-5 (V-type proton ATPase 116 kDa subunit a 2): (allele) WBPaper00027697; (RNAi) WBPaper00027697
